GO term: cementum mineralization
Species: Rattus norvegicus
Database: Gene Ontology annotations
Description: The process in which calcium salts, mainly carbonated hydroxyapatite, are deposited into the initial acellular cementum.
Identifier: GO:0071529
Parent terms: is a tooth mineralization
Aspect: biological process
Evidence codes: IEA electronic annotation; IEP expression pattern; ISO sequence orthology

Genes annotated directly (2):
- Alpl (alkaline phosphatase, biomineralization associated): involved in, IEP PMID:17043865
- Wls (Wnt ligand secretion mediator): involved in, IEA; ISO

Genes annotated directly: involved in, ISO (5):
- Ankh (ANKH inorganic pyrophosphate transport regulator)
- Enpp1 (ectonucleotide pyrophosphatase/phosphodiesterase 1)
- Fgfr1 (Fibroblast growth factor receptor 1)
- Hacd1 (3-hydroxyacyl-CoA dehydratase 1)
- Sp7 (Sp7 transcription factor)
